ZNF263 (part 1 of 4)
Homo sapiens, Harmonizome dataset ENCODE Transcription Factor Targets

zinc finger protein 263.  (NCBI Entrez Gene Database, 10127)

Link: http://www.ncbi.nlm.nih.gov/gene/10127
Set type: transcription factor
Association: target gene-transcription factor associations by binding of transcription factor near transcription start site of gene
Measurement: transcription factor DNA-binding by ChIP-seq

Genes (10669):
EXOC2, IL1RAPL2, COX18, GIPR, EEIG1, SLC8A2, SNORA16A, CH25H, FASTKD2, TMEM243, SELENOO, EEF1A1, MOGS, CDC42, ZNF148, LDHA, MRPS31, ELAC1, SAMD10, MIDN, HCN4, KCNK13, CXCL16, GORASP2, RABL6,
AP5S1, RAVER1, MTDH, TMEM74, MED17, ZNF830, CCER1, TGS1, NDUFAF2, MEGF6, ANKRD28, SRCIN1, C1QL2, TMEM150A, RIOX2, BOD1L1, OXGR1, KDM4C, DENND4A, JOSD2, PPARD, ZMYND19, AKT1, SPATA2L, UBL4A,
TLL1, KIAA0319L, DGLUCY, METTL13, KBTBD2, CIBAR2, COA6, KLC1, MAP2K1, RPP40, KHK, ITGAM, LOC100289561, PLP2, B3GALT6, DGKA, EXOSC3, YY1AP1, SBSN, SNORD94, GLIPR1L1, TRIM45, FAM221A, SNX25, OPRK1,
MTMR8, FLVCR1-DT, SUV39H1, ANKRD52, PAXX, RNASEH1, RAB33B, LEO1, LRRC49, NBL1, ZNHIT6, STK38L, GDF6, BAIAP3, CAMK1G, CREB3, IFT20, GGT1, ATP6V1D, NCEH1, ZNF629, CDC42EP3, CASD1, GOT1, MIR3655,
USP11, LUC7L3, CZIB, C2orf42, PGAM2, SLC35A3, MIR4470, C21orf91, LINC00523, NSMCE1, GJC1, SAPCD2, CENPB, TRA2B, BBOF1, NES, PRUNE2, SLF1, INHBE, KLHDC2, DENND5B, KLHDC9, MINPP1, COQ4, DHRS3,
PUS10, CLEC11A, CAMLG, KBTBD7, AMER1, BAD, DBI, ZKSCAN4, SLC2A11, PCBP1, IER5L, MPP1, BTC, NXNL2, RBCK1, ANKRD18DP, FBXO42, KPNA6, NDUFS3, MED13L, HSPA4L, ATXN2L, PAPOLG, ADRA1D, GLIPR1L2,
NSMCE4A, SPAG7, MITF, DNAH9, GFER, DPY19L3, YWHAG, NR2E3, SVEP1, STYK1, CFAP119, POLA1, GUCY1A1, CROCC, PIGL, HES5, SNX16, KLHL32, RIOX1, ALKBH5, TRAPPC14, PRDM6, AQP5, ADGRF2P, MNAT1,
CRTC2, GALNT17, DEK, RPS20, PRDX2, ZNF561, SPTBN1, NEUROG3, TRAPPC12, CRTAC1, VGLL4, ADGRA2, PINX1, CTSB, CLNS1A, STAT3, TMEM165, ZNF668, ZSCAN26, GYG1, TEPSIN, RBM26, ARHGEF18, SYNGR2, TBCD,
MIR3183, RABGAP1, ABCA15P, NUDT12, PPFIA3, PDE6D, AVPI1, CRACR2B, JOSD1, BHLHE41, RIN1, NR3C2, ATP23, DCAF4, KDM3A, DOCK11, NOL7, MIR4763, AGTR1, SP5, PPIE, ANO7, NUP35, EXOC8, GLI1,
GBA1, PLCB2, GUCA2A, NLRC3, MIR3167, CPNE1, HNRNPA1L2, MED23, SLC25A37, SUSD5, ATOSA, RBIS, PDCD6, PCDHAC2, CUL7, PDLIM5, MTHFD1, OBSCN, NMNAT1, FCHSD2, BMP8B, TDG, IGSF9B, ISY1, SLIT3,
HNRNPA1P10, TMX4, C9orf85, ACOT9, FAM149A, TFAM, CACNB3, PABPC4, BRMS1L, XPO6, C11orf71, SPON2, PKM, MAP7D1, MIR554, RPS6KA6, ZNF711, TADA2B, CDV3, PCBP1-AS1, FHIP2B, TJP2, SCARNA17, SYT14, LOC728730,
PGLS, WDR38, TSHZ2, NIPBL, LMF2, TP53TG1, ACTN1, TASOR2, THOP1, LOC148413, ZNF589, POLD2, NRG3, LOC284950, EXOC5, PRMT2IP, LUC7L, BNIP3L, KCNJ5-AS1, SHOC2, RAD21L1, HLA-E, GSDMB, YLPM1, VGLL3,
TTI2, SNORD38A, PPIG, TMEM167B, ZYG11A, TMA7, DUSP16, FOXB2, HOOK3, MPC2, DIPK2A, MTAP, CERCAM, GTF3C6, ZKSCAN3, RPP25, ID4, NEK9, ZNF233, COPS6, SPAG16, TEAD4, RAD1, TXLNG, WNT3A,
SMAD5-AS1, ZFP41, GRB14, FFAR1, RNF25, NT5C, MRPL12, DOCK6, CSK, METTL8, CDC42SE1, DMAC2L, DLGAP5, IDH3G, KLHDC4, TRDMT1, HDAC5, SPAG5, GPR39, NIBAN1, ZBTB6, EPOR, HIBADH, LHFPL7, STOML2,
SHC3, ECM1, FIBCD1, CHN1, MYOM3, FXYD6-FXYD2, CCDC124, ANO2, MYL6, SCARNA2, MTMR1, CD83, AEN, RARS1, EID1, RAD51, FANCL, DMXL1, PPARGC1B, TES, TCN2, ZIC3, EBPL, EEA1, LOC392364,
HNRNPA2B1, CCDC142, HOXC6, PAK3, LOH12CR2, PGAP1, SLC6A15, PIM2, CYP4F12, TENT5C, SELL, MAN1A2, CAPG, C9orf50, RNASEH2C, NACA, ZNF436, INAFM1, DIPK1B, IL17RA, SNORD36C, CBARP, SAP30, FNTB, GTF2F1,
CMBL, CYB561D2, LOC100289230, PAQR8, C3orf80, EDC3, DCAF11, SEC61B, EN2, STX8, TMEM272, ERP44, FARP2, MC1R, BBIP1, MIR4442, KIF26B, SLC26A11, PPCS, FAM135A, DPH7, TARBP1, LOC284865, CEMIP2, MAGEF1,
PPP1R9A, MAPK1IP1L, SNX33, LTBP3, INSIG2, STK36, SPECC1, PHACTR4, HOXA10, TBC1D17, ABHD14A-ACY1, ASF1A, TMEM121, LMOD1, GBA1LP, RPS8, PSMD3, RTEL1, VSIR, SERTM1, MGME1, BMP3, MIR4423, CAPN10, PIGU,
ATP1B3, ASL, ACTR1A, SH3GLB1, ZNF490, ROPN1L, PAXBP1-AS1, ATAD2, PTP4A2, LHX6, ST20-MTHFS, PRRC2B, MTA3, ZNF860, PSMG4, GAS1, CFAP90, KIRREL3, AARSD1, EIF4E3, ACTN2, CHMP3, SULT1C2, POP1, SH3BGRL2,
MAPK12, SLC7A14, BIVM, ZFP36, GTF2IRD1, DNAJC5B, ZNF823, TNFAIP8L2-SCNM1, CTSC, TBC1D24, ELAVL4, YTHDC1, SPON1, KCNQ4, CNOT9, DELE1, SLC16A1, CFAP45, RIOK3, TMOD3, TMEM97, BMF, CCDC183, RNF138P1, ABCE1,
HEBP2, ATP2A2, SNX30, ATP6V1A, POMP, SEC24B, SECTM1, USP47, SCAND2P, RAB8A, SLC35A2, EXD3, KLHL8, LOC440434, FAS-AS1, ADAM33, SPIB, RSPO2, ORM2, POLL, PDZD4, NECAB2, VAX1, P4HA1, KCTD20,
RIF1, CGGBP1, AKAP8L, TSNAX, MZT1, CTSH, NUP43, RPA2, IAH1, PLA2G7, SHC1, FBXL17, FGF5, TMEM121B, ISCA2, RMP64, NSMAF, FAM110B, DEPDC1, HAUS2, LOC100130700, PABIR2, WDR43, SLC46A1, C9orf72,
ARHGAP6, LRP10, CCDC9B, NTRK3, UNCX, B3GALT4, CFAP92, ZBTB32, LARP4, MCM8, PTGES2, LINC02870, MEGF9, FCGR2A, CFDP1, ARPIN, B3GLCT, TSLIG3B, UCHL1, TOPORS, CHST11, ITGAV, IKBIP, SCN5A, CSKMT,
XRN2, CCDC137, CERS5, RTBDN, AMT, SULF2, THSD1P1, HOGA1, DPEP1, SNORD105, MEIS1, HNRNPD, ANKRD19P, POLG, GET4, PRR34, ABCB9, HSPA12B, BICD2, KCNB1, DTX1, H2AC21, CASKIN2, NDUFB8, PHF12,
RCBTB1, LRCH4, C8G, CALD1, LZTS2, JMJD6, BRWD3, LACC1, DPF3, VEGFA, PRKCQ, TGFB1I1, GRM4, PTPRU, ADCY9, SLC19A2, THAP8, PAK4, SLC16A9, ITPK1-AS1, LOC644961, NHSL1-AS1, MCCD1, CACNG2, ARPC5,
FDXR, SHD, TCF3, CENPK, MLNR, SNORA5C, NAP1L2, CA14, H2BC12, AARD, PAX4, GNAZ, CACUL1, ELOA, KCNK9, MRTFB, ZFAT, SGCE, HAS2-AS1, CERT1, STARD7, SNORD19, AUNIP, SACK1D, RAD54B,
EMC9, EMX2OS, BCL2, G6PD, ACADVL, CA11, SLC7A5P2, SRP68, GLOD4, SNAPC5, EIF1B, GRIK5, HPS6, SLC35B1, SINHCAF, RAB29, BLOC1S1, GRM8, STON1-GTF2A1L, PDIA6, COMMD2, ISYNA1, PAFAH1B3, DMBX1, RPL5,
CDC25C, POLI, ACAA1, TMC5, GOLGA5, GCHFR, INTS10, MIR4738, OASL, PIM1, S1PR1, AHCTF1, MIR4669, NR2C2, ASCC3, MCC, AMBP, SPOPL, SMAP2, CSNK1G2, BRK1, ATL3, TTC21B, CBX3P2, TUSC3,
PTBP1, CRELD1, ACIN1, BBS5, DNAJB14, ZNF271P, ALX4, MAFB, KLK7, PCMT1, GLYCAM1, OTUD3, SURF2, MKNK2, YIPF5, CDR2L, LOC100129931, ASTE1, DUSP22, LRRC73, KIAA2013, CYP4F29P, LOC100507564, BRSK1, TUFM,
C17orf100, TSPAN9, MAGED2, FAM47E, USP48, SRSF7, SPTLC2, OPHN1, TMEM106B, PLCD1, MAGEA12, SUMO2, BOP1, PPP1R12A, MTMR2, WDR12, TRMT1, FCHO2, CFAP58, MROH6, CETN3, MOCS2, ZFP82, SELENOM, RPL6,
POLE3, CCS, GYS1, ZDHHC14, HNRNPK, ALG1, ZCCHC18, MBOAT1, TBC1D9B, EGFL7, C4orf36, FUNDC2, STEEP1, FLJ12825, FAM89B, ENC1, ACSL3, BTBD7, C6orf118, GUCY1A2, ZNF362, TMED3, GABPB1-IT1, SAMTOR, NPTXR,
SNORD76, MUTYH, METTL14, SRR, ATG9A, LOC100288974, ZNF579, ENY2, SLX9, PELO, MSI1, DXO, HNRNPUL2, BAZ2B, HAT1, MRPS24, RRP15, SHISA7, TIMM17A, LYSMD1, BCOR, TTC41P, CTPS2, C12orf75, GRHPR,
RBFA, SAXO2, NUP214, TBL1X, SMAD5, NUDT22, CCDC144BP, TARBP2, CNTFR, SCML1, MAPK9, FMNL3, PSMB4, ZNF180, RRN3P3, YIPF6, FEM1C, DCLK1, ANKRD10, PES1, ETV5, BGLAP, ZNF215, PKMYT1, PRMT9,
WNK4, MIR23B, GYPC, NPPB, MARK2, AFG2A, RPS6, CIAO1, ATP8B3, NDUFV1, ADRB2, RBM3, SLC25A22, AFAP1, CHMP2B, SIRAL2, NDUFB2, CDKN2C, DPH3, UGCG, SESN3, MIR3714, FTCD, IFT57, TCIM,
FGFR1OP2, MIR191, CYB5R1, HRK, MIR18A, PATE4, CTBP1-DT, CHST8, CCNT2, PRKCI, MAFA, STAT5B, MFAP3, KCMF1, TSSK1B, ANXA11, CDH2, HIF1A, ZNF138, NPR3, HEMK2, NFATC4, C10orf90, PLPP3, DRAM1,
MAB21L3, UQCRQ, CHRM1, TSACC, OSBP, CPS1, MOCS1, BMP7, GSC2, DIAPH1, RNF182, ADGRV1, SMARCA5, METTL23, ELAVL2, SDHB, WDPCP, PHC3, IL6ST, GSE1, CAMTA2, ARHGAP19-SLIT1, TUT7, LOC100289511, MIR130A,
WNT9A, VPS37D, NRG2, GCA, MYO19, KIF22, SNX7, SYT3, PCNA-AS1, TJAP1, PSPC1, MIR1915, MTRES1, ENDOG, VEGFC, PLD1, KITLG, ANKRD33B, CLSTN2, APEX2, GORAB, STKLD1, HSPD1, BGN, PARP6,
CRTAP, SUMO1P1, NKX3-2, SLCO5A1, CDH8, SLC6A9, KIDINS220, HCFC1, ABCC5, ANK1, PTRHD1, CHST3, SNRPG, C19orf12, WSCD2, SIX2, COPS9, UBL4B, CAGE1, PLBD2, MITD1, FOXA2, SOCS4, SPSB1, DDX21,
LINC00574, SQSTM1, ZRANB2-AS1, NOL10, ZBTB18, SRC, FXYD6, VMA22, CCN1, ZFP30, SLC25A36, WDR25, TMPPE, SLFNL1, SUPT16H, DDB1, SLC29A2, IRX6, PAQR5, CCT2, CCDC18, GFRA1, HMGN3, TSPO2, ASB5,
DCBLD1, RNASE4, ZBTB2, KANSL1L, GABARAPL1, GUCY1B1, RNF44, IRS2, HMCN1, ANAPC7, MTCL3, FBXO5, IRF2BP2, KRAS, DNAJC2, WDR13, MAD2L1, WHRN, HDAC2, MPP2, PHF20, SNX5, CMTM7, EPS8L3, ADAM12,
SLC25A19, VCPKMT, UBR5, CDCA2, PER2, TMEM161B, PDHA1, HEXA-AS1, PKD2L2, SARS1, UBXN7, AQP6, SOS1, EEF1D, BTN2A3P, CACNB1, PLAU, CA13, CCDC136, MIR4453, TMED5, HOXC5, OSTF1, LOC100630918, DGCR2,
KCNQ2, TAF9B, FOXP4, SEC14L5, SPG11, RTEL1-TNFRSF6B, BRD3, GNS, KCNH8, FBXO22, SLC10A6, TIGD1, PRAC1, RAB12, THEMIS2, OSR2, KDR, ANKRD20A5P, KIF7, LIG1, CHRNA3, NDUFA13, EPHA8, TTC9, RPS7,
ADGRG2, HIC1, THRB, XKR5, RPL22L1, CTDSPL2, FGFBP3, HOXB8, FCHO1, TRIT1, STT3B, LPL, METTL3, TMEM63C, OSBPL10, ANKRD49, PLEKHF2, SMARCC2, CSTF3, GPRC5B, TBX6, CSRP1, H2BC5, DNAJC10, DCP2,
MRPS35, KRT10, MAPRE1, ARID5B, F2RL1, PREP, TTC39A, DNAJA2, SLBP, FGF3, ZNF181, AARS1, CPEB2, PURG, PDSS2, RHOD, ALAD, ZNF707, BBLN, AK4, B3GNT5, SLC25A35, EAF2, BTF3, BMPR1A,
MASP1, MID2, CSE1L, ARFGAP2, MIR3689A, SPAG6, AMDHD1, TSPAN31, ZNF23, NSDHL, TOMM5, LRRC27, XKR8, RNF40, HS3ST3A1, ARHGAP1, FADS2, KCNQ3, MRPS18C, SEC61G, SRPX, NONO, DUSP2, PIEZO1, HEY1,
MRM1, MARK3, ABTB3, IRF3, ACO1, RXYLT1, ZBTB47, TKFC, ZNF771, ARHGAP17, PPP1CB, DENND6A, MRPS16, SLC71A2, ERICH5, RBM26-AS1, DPCD, STEAP3, PSMC3IP, ADAM19, CASC3, SS18, FBXO36, EEF1A2, PTPN13,
FAM131A, SAC3D1, BMERB1, RARG, SLC35D1, SGMS2, TCEA2, NEGR1, PLXDC1, LOC100131347, CRYBG1, MTIF3, NAA80, STK26, POU4F3, STMN3, KLF6, C8orf34, IKBKE, SRXN1, FAAH, CCNY, ELOVL7, SLC22A4, PSKH1,
STUB1, ST7L, PLOD3, TULP3, PGAM1, GSTO1, CDC37L1, MIR129-1, SOX2, HERC3, LRRFIP2, TOP3A, STK11IP, UBE2H, SELENOV, LOC100129518, DGKD, NDUFAF8, CEMIP, SUV39H2, GALNT14, HACD3, KLF14, PRPH, PRELID3A,
TRAF2, MYCNOS, PISD, PLSCR3, EME2, PPFIA1, TMTC2, DMKN, CEBPD, IGLL1, CDC27, ACOXL, VPS28, CHCHD6, BID, UQCC2, SNORA44, GLMN, SMCHD1, TBC1D8B, TBC1D2, WWC1, LARP6, NISCH, C21orf58,
LRRC1, ZNF862, ARHGAP4, CDCA8, TRMT1L, SPAG17, WTIP, IRGQ, METTL5, CRTC1, PYGO2, ORMDL1, ZMYM3, RYR2, ZNF845, MPV17, S100P, STX2, XPO5, NRCAM, LRRC45, KCND2, HSPA5, MAD2L1BP, DIS3L2,
GINS1, EPHA4, NT5DC1, TNS3, PYROXD1, UBE2E2, HAX1, CDK9, KLHL27, VSIG10, PRAF2, S100A10, WDR45B, MPO, C3orf70, MAP3K11, RGL1, LOC648691, NUDT7, PRR14L, PHF8, MIR612, LYSMD2, LOC100130872, CISD2,
MYL12A, TUBB2B, SIRT1, MRPL50, ORMDL3, DNAJB12, E2F5, PREPL, SLC16A12, CWC25, EIF4A1, MIR636, ANO5, RP9P, UBE3A, ZNF92, ZNF687, PALS2, CGNL1, MAP2K3, AMH, SLC8A3, UQCC5, NMNAT2, ROR1,
RBM14, KLF3, SSNA1, NANP, BAK1, ETFB, SNORD48, BICRA, TCEAL3, PPM1H, LOC100506207, EIF2S1, XPNPEP2, ZFP1, KDM4B, MED27, TLCD1, GTSE1, H2AC12, FASTKD3, WAC, TSPAN3, TNNT1, ZNF280C, POLR1D,
SNORA78, EYA3, IGSF21, ATP5MF, PDGFD, TTLL6, ZFAND4, EFNA4, TRIM33, MIR3913-2, CNN3, NPPC, AAMDC, SNORD56, TSPYL1, RAB39B, FYN, VPS37C, USP30, GPR55, LYST, NMS, NUP42, PPAT, SH2B1,
TOGARAM1, DDX11, MECOM, GRAMD1B, ABRAXAS1, LOC100287036, ANKRD39, B3GNT2, LARS2, CHSY1, EHD2, CEBPZ, CIDEA, GSX1, REXO4, TRAPPC2, ZNF746, MIR1250, BRD3OS, PSMB10, MIR4467, KCNN1, CAMK2A, JKAMP, TRPV6,
STIM2, LGI2, RPRM, YY1, COCH, EEFSEC, FAM201A, MRPS17, PCIF1, FAAP100, TINF2, SLC35A4, INO80B-WBP1, DGAT1, LOC200726, FGF18, SREBF2, HS3ST1, DHX8, MDFIC, H4C1, MIR641, ERP29, SERGEF, EOGT,
TLCD3A, DTX3L, CLUH, DHRS11, BRPF1, SENP1, TOMM6, AGK, EIF2S2, PRIMPOL, LINC02875, LDAH, TTLL1, ADGRA3, POGLUT3, GJA5, PRAME, RGS17, CCDC178, CLCF1, LARS1, RAD23A, PCSK9, WRAP53, EBF1,
ERGIC2, MAPK14, CEP57, TCF12, H2BC11, CDKN2B, MCM3AP-AS1, RPS6KA1, GPRASP2, FZD10, PTPDC1, ACSL6, MCTP1, CLBA1, LOC100288181, AP3M2, PLXNA1, DANCR, IGF2BP2, MELK, ADO, THYN1, TUSC2, ITSN1, PDE10A,
LPXN, FNBP1L, ESPL1, ADCK5, COL25A1, SNORD58A, GRM3, EPHB1, DLK2, SLF2, DNAJB9, LOC100630923, NSD1, EBI3, TONSL, ZNF804B, ATP8B2, YBX3, SNRPD2P2, DLL4, RALGAPB, FIGNL1, TSGA10, CPNE5, C6orf120,
TRMT2B, CA12, PTK7, ARID4B, DENND2B, AHSA2P, JTB, C2orf69, ANKRD2, KCNV1, CTTNBP2, MTERF3, CNNM1, S100A14, ARPC1B, MIR770, MAST2, PGM1, COX6B1, TNPO2, YAF2, HIPK2, VEZF1, KLF9, PSAP,
NEURL3, PSPH, SMIM29, MIS18A, HOXA5, TMEM168, OSER1, NOD1, ELP5, CCDC87, SLC60A2, TYMP, INPP5A, E2F7, B4GALT6, OVOL2, WDR41, SUPT5H, MIR1253, CCNK, ODAD4, SPINT2, CCDC39, STK40, TIE1,
ZNF655, MRPL2, SAP130, MLXIP, C15orf61, NEFL, UAP1L1, PRKAR2A, AMD1, PRRT3, NKIRAS2, SRD5A3, LBH, DDX31, NMRK1, KCNB2, GAD2, GRIA2, GNL3, MARVELD1, FANCE, THAP4, ZC3H15, POLR3E, JSRP1,
AAK1, PHTF2, ACTL6A, CEP192, RPS10-NUDT3, STAM, GID4, FAR1, MIR4322, MIR345, SNORD52, MON1A, IQCE, DNAH10, POLH, CREB3L4, STUM, ADAMTSL3, LAMC1, HJURP, HOXC9, GPI, PSMA3-AS1, DMRT1, BDNF-AS,
LRRC3, MAU2, SNAP91, COPZ2, SPOP, MIR573, WDR86, CHCHD3, KIF3A, RGS9BP, ARL4C, TM2D1, PDZRN3, PSMD14, MED18, P3H2, ERCC3, C11orf58, LAMTOR3, HS1BP3, SEH1L, LOC100533997, MIRLET7E, TAF13, GPD2,
TSKU, PCDH7, HYI, E2F3, SPHK2, CTPS1, SMG7-AS1, WDR3, VWC2L, DYNC2H1, SELENOF, ZCWPW1, SYPL2, NUP62, SLC9A5, PLPP2, ISM2, PEX6, APOBEC3H, ARHGEF2, SNORD125, CHMP4A, SLC25A24, ANKRD17, PIP5KL1,
FOXD2, PRORP, PF4, DIPK1A, FYTTD1, NIPAL1, HMX3, BACE1, LOC286059, ESAM, C8orf44, CFAP210, GATM, EVC, GUSB, UBAC2-AS1, DDX17, MAP3K8, SPRED3, RPL24, PASK, YTHDF3, CAMKK2, MARCHF6, GEMIN4,
PYM1, PPP2CB, DCPH1, KRTAP5-5, ANAPC10, TSPAN1, EHBP1L1, PTH1R, ELL, ZNF592, MIR3180-4, RCE1, STAMBPL1, TPP1, TSPAN7, SHE, PLXNA2, UGGT1, MIR665, SERTAD3, MTMR9, CDC14B, SNORD12C, ECHDC3, SMG7,
KLF12, CTNS, RPP38-DT, SNUPN, TSPAN11, NPAS3, ATXN7L2, ACAP3, NUSAP1, CELF4, BSND, KRTAP10-7, HOXA13, TRIB2, ZNF345, TRAPPC3, NOS1AP, CBR1, CLMP, LAMB2, COA3, TMEM127, POP4, ARFIP2, ZFPM2,
PCSK5, SNORA5B, WBP1L, ZNF507, COL26A1, LANCL3, ACP7, GREB1L, MSL2, EBNA1BP2, MIR624, TCL1A, DLAT, ZNF564, CRELD2, NPHP3-AS1, ZNF460, ZNF639, RAB32, SLC24A4, SSTR4, MTERF4, ZZZ3, DHRS7, CCDC170,
ZNF777, STRAP, LIPA, RIC1, NPW, JAKMIP1, ENPEP, WDFY2, SETX, H3-3A, NDUFA10, GPSM2, SNORD25, ABCA5, FBXW7, ZNF827, PRKG1, KCNMB4, DZIP3, CDKN1B, BUD23, MRPL16, YWHAH, LCP1, SKIC3,
FUT1, ZSWIM7, ATP5ME, GAB1, LNPK, HES1, ELOB, PNP, RCOR1, CDS1, BCS1L, NOL4, SRSF6, ROCK1P1, KRT18, NAV1, NPBWR1, ABHD13, RAD9B, CHRD, GUF1, ZNF225, RPS12, SNX3, COL4A2,
PUSL1, MIR3143, MARCHF7, PRKCD, ATG10, NDUFB6, FNDC11, CHTOP, PLAG1, SAXO4, GPR83, ANKRD18A, GARIN5A, TUBGCP5, SZRD1, PRP4K, CDK5RAP3, UBE2R2, TAF11, ZNF783, MIR1471, STYXL1, SCAND3, ITPKA, KMT2D,
DHFR2, FBXL21P, GLMP, PMS2P3, KIFC2, ANKDD1A, AMPD2, BNIP3, ZKSCAN1, ASAP1, TSLIG1, AAAS, RAB3GAP2, HYAL3, MAGEE2, SCAMP2, TMEM238, RBBP6, ATG4B, MIR4649, GPRIN1, TESK1, NFKBIB, STOX1, MTPAP,
MIR4787, RAB22A, INPP4B, ARAF, LOC100128164, ZNF608, TAF7, AK8, MFAP3L, CLTC, MTRR, ADISSP, SLC25A13, KLHL12, FHIP1B, ASTN1, PLEKHH1, MNT, FAM131B, SNX18, SAMD13, NUP133, NPTX1, ABLIM3, LOC100287042,
CACNB2, EFNB1, RIC8B, TPST1, DHDH, RIBC1, ZNF37BP, FERMT1, FABP5, RAP2C, PSIP1, POR, MAF, AP1S3, NMRK2, LRCH1, CKLF-CMTM1, KIF11, SLC46A3, FAM241A, TCTN1, ISOC1, AMOTL2, SPACA9, ERBIN,
DBNDD2, SHISA3, BLTP3B, SNORD12B, TRAF3IP2-AS1, EID2B, MIR570, CSRNP1, ADAMTS2, MIR4434, UGT3A2, SLC35E2B, WASHC5, TYRO3P, CHRAC1, LOC389332, KIAA0513, DEFA4, SLC10A7, EIF4EBP3, GTPBP4, MIR126, LINC00235, VASP, RTL8C,
WDR74, FGD6, CCBE1, WASF2, KANSL3, CLOCK, LY6S-AS1, RNF139, NFKBIZ, MAN1A1, FAM174B, AKAP12, ATIC, ZNF775, DIRAS2, LOC286189, SH3GL1, SYNE2, CADPS, CTNNA1, ETV1, CSAG1, KNSTRN, SLC3A2, DUSP5,
ULBP3, SLC25A40, CUX1, PEG10, ZNF12, POGZ, EIF4A3, NEUROD4, FAM167B, PRKAR1B, SNHG15, SNAI2, BCL7B, FNIP1, ATP6V0B, TM9SF1, RDH13, FEZ1, LAMTOR1, SLC30A3, FAM89A, WWC2, ZNF766, H2AC4, CTBP1,
RNPS1, PRKCA, ZNF718, DPP8, LINC01600, BBS4, VIPAS39, SSBP1, CATSPERE, KLHL20, SPTSSB, ARHGAP19, CCDC148, ENOPH1, PITPNA, TIGD4, H4C16, TRIP13, PDS5B, HS3ST3B1, H4C3, POLR1E, RCN2, ESR2, RAB3A,
SNAPC3, MRPL41, GPM6B, SLX4IP, JAM2, SYP, ZNF394, PPM1G, DOCK7, FBXO24, COLGALT2, AGAP3, MIR3654, LNPEP, ST3GAL1, STX1B, TNFRSF1B, CD2BP2, MICU2, RASSF3, MIR208A, IL1RAP, GNB2, PIP4K2C, UNC50,
CYP4F3, NPC2, SCMH1, DERL3, CALHM2, PPP4R3A, MACROD2, LOC100133315, MAPK6, AP1G2, RLIM, ATL2, SMG8, CEP43, GALM, KCTD17, PGD, CASKIN1, CD63, GSPT1, CYP3A5, PNMT, HPCAL1, BTN2A2, CD99L2,
RPL38, VSTM2A, USH1G, DIP2A, NAA60, EDF1, DIS3L, C1QL4, ATP5MC3, SEMA4G, BORCS8-MEF2B, CA8, RHOF, MIR3689C, CCDC97, SNRPB, DNASE1L1, CORIN, ITM2C, ZNFX1, GJC3, RNF168, DENND1B, TSPYL2, PITPNB,
CYP2S1, FAM66C, SDC1, SHOX2, SPDYE4, ZNF571, NR6A1, GHRL, FAM162A, KCTD3, MEAF6, MIR3925, MTMR9LP, TRMT13, TSHZ3, ABCC10, SFTPA1, NAB2, MIR4479, PTDSS1, PSMC6, ZMYND12, COX4I1, ACVR1C, ZNF446,
PROCA1, ALKBH2, UBE2C, MAP9, CYCS, ARMCX5, SRP19, TFG, SKAP2, RANGRF, ERCC6L2, RO60, FAM219A, NR4A1, CSTB, WDR87, NFATC2, ATF5, AQP11, NDUFC2, SUSD6, CNTNAP2, PPOX, B4GALT4, TFAP2C,
MOB4, MIR4769, CCDC107, EHD1, ANKRD42, BEST2, FNDC4, NEDD4L, RASGRF2, SNHG32, TMEM201, TMOD2, CEP350, THNSL1, PLEKHN1, MIR3131, STIP1, NIP7, GJB2, LIPG, ITGA1, RCC1L, ZNG1C, TMEM126A, MYORG,
SCAF11, TYRO3, TMEM250, KLHL29, RBBP4, TMEM147, MIR4688, CDK12, SARS2, CDK1, CABLES1, DEPDC5, CCT5, SNORD88A, PMEPA1, SYT4, CAPN1, MAP3K5, PDIK1L, MKKS, TBX20, GALC, ANXA6, EMID1, HSPB6,
SNHG3, JAK1, MT1X, CENPP, NSD2, PTPN14, NWD2, ZBTB48, WNT2B, SEC22B, GAD1, ZNF189, HAUS1, BRAP, CDIP1, VWDE, DHRS1, SLC22A23, EGFLAM, AXIN1, ITPA, TMEM240, PBRM1, SHMT2, EPC1,
FBXL19-AS1, CYB5R4, IGFBP5, FAAP24, ANO9, DYNLT3, PCGF3, PTPMT1, MIR3128, TM9SF3, ZNF438, THBS1, MED13, MKRN1, SNORD110, WIPF1, UPK3B, CCSAP, EIF2B3, CDK16, ZFHX2, ESRRA, SPSB2, LOC730101, CATSPER4,
DCAF15, CHCHD7, MIR9-1, MIR635, WSB1, MRPS2, RPL26L1, MIR4646, MIR7-3, VPS11, RPS16, ARHGAP31, SNORA67, UST, SPG7, FBXL20, PTPN9, LOC100287846, PLPP1, TAF10, NDUFB9, LOC729911, NRXN1, RAB2A, ISLR2,
MIR3912, PLPP4, CLCN2, APLF, USP14, SLC33A2, OPRD1, TMPRSS2, CPSF2, DCLRE1B, MLF1, DNAJC22, COL4A4, BCL6, PARP3, LRRC41, BANF1, KIF2A, SNCA, POLDIP3, ATF2, SNORD27, KHSRP, PSAT1, HAR1A,
CEP44, DHCR7, OGT, MIR4469, ZNF384, CST2, LOC100129917, URB1-DT, ATP6AP2, INAVA, PDE8B, GPC4, DSTYK, KCNG1, CCT6A, SLC25A17, CEMP1, TNFRSF12A, DDX50, CPSF1, VTI1B, ZFP91-CNTF, SMAD1, KDM6A, SLC39A8,
TMCO4, SLC35E4, ZNF597, CXCR4, ILF3, MIR3191, LDB1, INKA2, RAI1, CCNB1, NOP9, BAG4, NKX3-1, POU4F1, SNORA70, COPS4, RIPOR1, MIF, REEP6, RPAP2, KLHL13, C10orf53, RSL24D1, ZNF81, RAX,
GDI2, PRAC2, MIR661, ELOVL1, MIR3187, RINL, COBLL1, NDUFA3, MAPK4, ZNF664, ZNF664-FAM101A, PGBD1, SNORA17B, WWTR1-AS1, CARD9, TMTC3, MRPL55, TAOK1, MIR1284, USP3, CELSR3, UQCC6, ATP2B4, CD70, RAB39A, FIS1,
GALR1, FA2H, IRF1, ZCCHC7, TMEM9B, SCLY, RASSF10, LOC100506178, RNF214, MED12L, ROM1, ITSN2, FOXQ1, TCFL5, APOBEC3C, CGN, TSPAN17, ATAD3B, SHISA9, HDAC1, PPP1R1B, TMEM170B, MIR142, HMGCS1, SYTL2,
TAF9, SMAP1, MCF2L2, SEL1L3, MIR502, LPAR5, XPNPEP1, SLCO4A1, PPP2R1A, REEP4, ETHE1, FHIT, ADHFE1, PTMA, DIP2B, RGPD5, ZNF253, LOC100499489, ANKRD40, TBXAS1, INE1, MGC2889, SLC7A8, SH3RF3, NUDT15,
ZNF441, LOC100507373, JPH3, NOP14-AS1, NT5C3A, NTAQ1, MRGPRE, EI24, ACYP1, ELK4, PI4KB, TMEM37, SNORD139, HOXB2, OBI1, MIER3, PTCH1, POC1A, SYNJ2, RSL1D1, ADAMTS15, CHRNA7, PTPRO, FAXC, PQBP1,
GUK1, ZNF202, SFI1, ZFYVE19, GPR137C, ENOX1, OSBPL5, CCDC59, LDLRAP1, ENTREP2, ASXL1, MYL12B, MANEA, SLC6A18, ACTG1, PTF1A, HP1BP3, TADA3, ZFHX4, POLR2I, CDH15, H2AC11, ADK, GLDN, SNORA71D,
BOK, BAIAP2L1, MERTK, SMOC2, NTPCR, POLD4, MTA1, NR5A2, SPEF1, FIZ1, CHD6, VGF, PEX5L, HUWE1, CTSD, ANKRD63, WAPL, WDR73, IMPDH1, RPP25L, BMS1, ZMYM4, ATP10D, ATP1A1, CBLB,
LMNA, ZNF799, TNNI2, PARD6A, GPR161, MIR17, INTS6, SNORD61, RBFOX2, DUSP26, ACER2, ETNPPL, FDX1, STOX2, C14orf93, AGPAT5, PPIF, MSRB3, MSX1, PROB1, POLR3H, RREB1, ZBED8L, UBE2QL1, ETNK1,
VPS54, PRRG2, AGGF1, CDCA4, TNIK, APOLD1, PYCARD, MSL1, GULP1, PDCD6IP, SACK1B, HOTAIRM1, AIFM1, IGBP1, FNIP2, KANSL2, SLC6A8, GPR107, C19orf25, ZNF584, BCAP29, TMEM163, TMBIM6, VAMP8, SDHAF1,
STAM2, KAT5, ZDHHC20, INTS8, PPDPF, RBPJ, UBR3, TXN, VAMP5, ZDHHC16, PDIA4, SNX4, TTC38, C10orf55, ARL3, ALG5, STX16, SNORD43, CHTF8, SUMO1, LOC341056, STXBP5L, VEZT, MUC17, SNORD44,
DUSP29, LINC00472, PTPRM, ADGRF5, LOC284648, MAK16, RABGAP1L, ESX1, C9orf163, DSCAML1, HADHB, REPIN1, SHB, ZFTRAF1, PRKD1, DNAJC27, MAP6, TLN1, ZWILCH, COL19A1, IQCB1, XPOT, FAM20A, WIPF2, SPINDOC,
EPB41L4A, AVIL, QPCT, RCAN1, HMX1, CHSY3, PLS1, CXXC1, UGT8, HTR6, HOXB4, DBIL5P, FAM86DP, NINL, COL24A1, REG3A, TRABD, TAMM41, CRIP3, ENO2, NCK1, NECTIN1, KNDC1, GHDC, LHX1,
USP19, LOC389765, ANKRD26, APBA1, DARS2, THUMPD3, ZNF714, SEC23IP, MTERF1, SPATS2L, MB21D2, FAM171B, LOC90784, AHR, ASAH1, NHERF1, GGA1, CGRRF1, RCAN3, GNB4, ISL1, ZCCHC8, NT5M, MIR4536-1, ITPRIPL2,
DHCR24, HIVEP1, IKZF2, EOMES, MED15, PRKAR1A, HIVEP2, NIPA2, MIR199B, WTAP, SLC67A2, SGCB, GUSBP5, ZNF18, PMS1, TEX35, ERAP1, MIR4515, MTFR1L, CFAP410, CIRBP, YARS2, CEBPG, LMNB1, GCN1,
NPAS2, SNHG4, C3orf18, PALD1, RSBN1L, FARSB, C3orf36, TCL1B, KCNQ1OT1, ASAP2, APC, DSTN, ATP6V1C2, GPR137, TAC1, RMRP, METAP2, RBM12, DSP, SNRNP40, LOC440028, CD9, SOX15, LOC257396, SFXN3,
NDST1, FHIP2A, CNIH3, RASL10B, ZC3H10, PF4V1, DARS1, RFTN1, MDM2, ANKRD34A, TIRAP, HGSNAT, NT5DC2, WDFY3-AS2, RASEF, LOC100505795, ACTN3, CDK13, LAMB1, FGF11, LOC100131496, LOC100506804, SPRR2A, ASF1B, MED28
